Organism: Homo sapiens
Source: GenCC gene-disease validity submissions

Genes (1):
- PADI3 (peptidyl arginine deiminase 3): moderate (autosomal recessive, Ambry Genetics); limited (unknown, Labcorp Genetics (formerly Invitae)) PMID:30763140; strong (autosomal recessive, Laboratory for Molecular Medicine); strong (autosomal recessive, G2P) PMID:27866708 PMID:28087452; 1 more

Disease: uncombable hair syndrome 1
Identifier: MONDO:0020736
